Organism: Rattus norvegicus
Source: Rat Genome Database disease ontology annotations
Evidence codes: IDA direct assay; IEP expression pattern; IMP mutant phenotype; ISO sequence orthology

Genes annotated directly (12):
- Sirt2 (sirtuin 2): IEP PMID:23658678
- Mdm2 (MDM2 proto-oncogene): treatment, IEP PMID:23658678
- Bbc3 (Bcl-2 binding component 3): IEP PMID:23658678
- Epas1 (endothelial PAS domain protein 1): treatment, IDA PMID:21771896
- Agxt2 (alanine-glyoxylate aminotransferase 2): ISO PMID:24186881
- Bak1 (BCL2-antagonist/killer 1): IEP PMID:23658678
- Eif3e (eukaryotic translation initiation factor 3 subunit E): treatment, IMP PMID:21771896
- Casp3 (caspase 3): IDA PMID:23658678
- Bad (BCL2-associated agonist of cell death): IEP PMID:23658678
- Alpl (alkaline phosphatase, biomineralization associated): ISO from ClinVar PMID:10679946
- Abcc6 (ATP binding cassette subfamily C member 6): ISO from ClinVar PMID:10811882
- Bax (BCL2 associated X, apoptosis regulator): IEP PMID:23658678

Disease: intermittent claudication
A symptom complex characterized by pain and weakness in SKELETAL MUSCLE group associated with exercise, such as leg pain and weakness brought on by walking. Such muscle limpness disappears after a brief rest and is often relates to arterial STENOSIS; muscle ISCHEMIA; and accumulation of LACTATE.
Identifier: DOID:3669
Synonyms: Charcot's syndrome; intermittent vascular claudication
Parent terms: is a arteriosclerosis; is a Signs and Symptoms
